Gene set: GOBP_EXTRAOCULAR_SKELETAL_MUSCLE_DEVELOPMENT
Species: Mus musculus
Database: MSigDB 2026.2.Mm, GO biological process
Description: extraocular skeletal muscle development
Exact source: GO:0002074

Members (5):
Foxl2 Myom1 Myh15 Pitx2 Cacna1s
